Organism: Bos taurus
Source: Gene Ontology annotations
Aspect: biological process
Evidence codes: IBA biological aspect of ancestor

Genes annotated directly: involved in, IBA (5):
G3X693, CD1A, CD1D, CD1E, CD1B5

GO term: antigen processing and presentation, exogenous lipid antigen via MHC class Ib
The process in which an antigen-presenting cell expresses lipid antigen of exogenous origin in association with an MHC class Ib protein complex on its cell surface. Class Ib here refers to non-classical class I molecules, such as those of the CD1 family.
Identifier: GO:0048007
Synonyms: antigen presentation, exogenous peptide antigen; exogenous lipid antigen processing and presentation via MHC class Ib
Parent terms: is a antigen processing and presentation of exogenous antigen; is a antigen processing and presentation of lipid antigen via MHC class Ib
